cholangiocarcinoma
Caenorhabditis elegans, Alliance of Genome Resources disease annotations

A bile duct adenocarcinoma that has material basis in bile duct epithelial cells.

Identifier: DOID:4947
Synonyms: adult primary cholangiocarcinoma; adult primary cholangiocellular carcinoma; cholangiocarcinomas; Cholangiocellular Carcinoma; cholangiocellular carcinomas; cholangiosarcoma
Parent terms: is a bile duct adenocarcinoma
Child terms with annotated genes: extrahepatic bile duct carcinoma (6); intrahepatic cholangiocarcinoma (16)
Evidence codes: IEA electronic annotation

Associated genes (75):
- gst-1 (Glutathione S-transferase P): implicated via orthology, IEA based on GSTP1 (Hsa)
- ugt-40 (glucuronosyltransferase): marker via orthology, IEA based on UGT1A9 (Hsa)
- ifd-2 (Intermediate filament protein ifd-2): marker via orthology, IEA based on KRT7 (Hsa)
- ugt-61 (UDP-glucuronosyltransferase): marker via orthology, IEA based on UGT1A9 (Hsa)
- lin-45 (Raf homolog serine/threonine-protein kinase): implicated via orthology, IEA based on BRAF (Hsa), Braf (Rno)
- nhr-188 (Nuclear Hormone Receptor family): marker via orthology, IEA based on Nr1h4 (Rno)
- nhr-253 (Nuclear Hormone Receptor family): marker via orthology, IEA based on Nr1h4 (Rno)
- K05B2.2 (RAB6-interacting golgin;Ras-associating domain-containing protein): marker via orthology, IEA based on RASSF8 (Hsa)
- cyc-2.1 (Cytochrome c 2.1): implicated via orthology, IEA based on CYCS (Hsa)
- gst-25 (Glutathione S-transferase): implicated via orthology, IEA based on GSTP1 (Hsa)
- cyn-3 (Peptidyl-prolyl cis-trans isomerase 3): implicated via orthology, IEA based on PPIA (Hsa)
- cpi-1 (Cystatin cpi-1): marker via orthology, IEA based on CST1 (Hsa)
- T22F3.12 (Peptidyl-prolyl cis-trans isomerase): implicated via orthology, IEA based on PPIA (Hsa)
- mom-2 (Protein mom-2): marker via orthology, IEA based on WNT9A (Hsa)
- ugt-42 (glucuronosyltransferase): marker via orthology, IEA based on UGT1A9 (Hsa)
- F11E6.8 (Protein kinase domain-containing protein;Serine-threonine/tyrosine-protein kinase catalytic domain-containing protein): marker via orthology, IEA based on MET (Hsa), Met (Rno)
- mrp-7 (Multidrug resistance protein mrp-7): implicated via orthology, IEA based on ABCC2 (Hsa)
- cpi-2 (Cystatin cpi-2): marker via orthology, IEA based on CST1 (Hsa)
- R09H10.3 (putative 5-hydroxyisourate hydrolase R09H10.3): marker via orthology, IEA based on TTR (Hsa)
- daf-4 (Cell surface receptor daf-4;Serine/threonine-protein kinase receptor;receptor protein serine/threonine kinase): marker via orthology, IEA based on Tgfbr2 (Rno)
- gsa-1 (Guanine nucleotide-binding protein G(s) subunit alpha): implicated via orthology, IEA based on GNAS (Hsa)
- ZK697.8 (putative 5-hydroxyisourate hydrolase ZK697.8): marker via orthology, IEA based on TTR (Hsa)
- gst-10 (Glutathione S-transferase P 10;glutathione transferase): implicated via orthology, IEA based on GSTM1 (Hsa), GSTP1 (Hsa)
- gst-23 (Glutathione S-transferase): implicated via orthology, IEA based on GSTM1 (Hsa), GSTP1 (Hsa)
- ugt-37 (glucuronosyltransferase): marker via orthology, IEA based on UGT1A9 (Hsa)
- Y46B2A.3 (Fibrinogen C-terminal domain-containing protein): marker via orthology, IEA based on MUC1 (Hsa)
- sox-2 (HMG box domain-containing protein;Transcription factor sox-2): marker via orthology, IEA based on SOX2 (Hsa)
- ctf-4 (WDHD1/CFT4 second beta-propeller domain-containing protein): implicated via orthology, IEA based on WDHD1 (Hsa)
- cyn-2 (Peptidyl-prolyl cis-trans isomerase 2): implicated via orthology, IEA based on PPIA (Hsa)
- F59F5.3 (Protein kinase domain-containing protein): marker via orthology, IEA based on KIT (Hsa)
- apr-1 (Adenomatous polyposis coli protein;Adenomatous polyposis coli protein-related protein 1): implicated via orthology, IEA based on APC (Hsa)
- F56A4.3 (GST N-terminal domain-containing protein): implicated via orthology, IEA based on GSTP1 (Hsa)
- agt-1 (Methylated-DNA--protein-cysteine methyltransferase): implicated via orthology, IEA based on MGMT (Hsa)
- gst-41 (glutathione transferase): implicated via orthology, IEA based on GSTP1 (Hsa)
- abts-1 (Anion exchange protein): marker via orthology, IEA based on SLC4A4 (Hsa)
- Y38H6C.8 (C-type lectin domain-containing protein): marker via orthology, IEA based on REG1A (Hsa)
- aat-2 (Amino Acid Transporter): implicated via orthology, IEA based on SLC7A5 (Hsa) | marker via orthology, IEA based on SLC7A5 (Hsa)
- K08B4.7 (Cystatin): marker via orthology, IEA based on CST1 (Hsa)
- rnt-1 (Runt-related transcription factor rnt-1): marker via orthology, IEA based on RUNX3 (Hsa)
- ugt-52 (glucuronosyltransferase): marker via orthology, IEA based on UGT1A9 (Hsa)
- glp-1 (glp-1/Notch intracellular domain): marker via orthology, IEA based on NOTCH1 (Hsa)
- nhr-159 (NR LBD domain-containing protein;Nuclear Hormone Receptor family): marker via orthology, IEA based on Nr1h4 (Rno)
- aat-3 (Large neutral amino acids transporter small subunit 1): implicated via orthology, IEA based on SLC7A5 (Hsa) | marker via orthology, IEA based on SLC7A5 (Hsa)
- cyn-1 (Peptidyl-prolyl cis-trans isomerase 1): implicated via orthology, IEA based on PPIA (Hsa)
- ugt-62 (UDP-glucuronosyltransferase): marker via orthology, IEA based on UGT1A9 (Hsa)
- Y45G12C.3 (GST N-terminal domain-containing protein): implicated via orthology, IEA based on GSTP1 (Hsa)
- let-756 (Protein let-756): marker via orthology, IEA based on FGF2 (Hsa)
- aat-1 (Large neutral amino acids transporter small subunit 1): implicated via orthology, IEA based on SLC7A5 (Hsa) | marker via orthology, IEA based on SLC7A5 (Hsa)
- tax-6 (Serine/threonine-protein phosphatase 2B catalytic subunit): marker via orthology, IEA based on PPP3CA (Hsa)
- ncam-1 (NCAM (neural cell adhesion molecule) homolog): marker via orthology, IEA based on NCAM1 (Hsa)
- obr-1 (Oxysterol-binding protein): marker via orthology, IEA based on OSBP2 (Hsa)
- ugt-41 (glucuronosyltransferase): marker via orthology, IEA based on UGT1A9 (Hsa)
- ugt-39 (glucuronosyltransferase): marker via orthology, IEA based on UGT1A9 (Hsa)
- mrp-2 (ABC-type glutathione-S-conjugate transporter): implicated via orthology, IEA based on ABCC2 (Hsa)
- cyc-2.2 (putative cytochrome c 2.2): implicated via orthology, IEA based on CYCS (Hsa)
- mrp-1 (ABC-type glutathione-S-conjugate transporter): implicated via orthology, IEA based on ABCC2 (Hsa)
- zmp-2 (Matrix metalloproteinase-B): marker via orthology, IEA based on Mmp9 (Rno)
- mes-2 (Histone-lysine N-methyltransferase mes-2): implicated via orthology, IEA based on EZH2 (Hsa)
- dct-15 (RGS domain-containing protein): marker via orthology, IEA based on SLC60A1 (Hsa)
- nex-2 (Annexin): marker via orthology, IEA based on ANXA8 (Hsa)
- mthf-1 (putative methylenetetrahydrofolate reductase (NADPH)): implicated via orthology, IEA based on MTHFR (Hsa)
- zmp-5 (Peptidase metallopeptidase domain-containing protein): marker via orthology, IEA based on Mmp2 (Rno); IEA based on MMP2 (Hsa)
- lin-12 (lin-12/Notch intracellular domain): marker via orthology, IEA based on NOTCH1 (Hsa)
- try-3 (Peptidase S1 domain-containing protein): marker via orthology, IEA based on PRSS2 (Hsa)
- K09A9.6 (Aspartyl/asparaginy/proline hydroxylase domain-containing protein): implicated via orthology, IEA based on ASPH (Hsa)
- epg-9 (Autophagy-related protein 101): marker via orthology, IEA based on ATG101 (Hsa)
- cyn-7 (Peptidyl-prolyl cis-trans isomerase 7): implicated via orthology, IEA based on PPIA (Hsa)
- hda-6 (Histone deacetylase 6;UBP-type domain-containing protein;histone deacetylase): marker via orthology, IEA based on HDAC6 (Hsa)
- plr-1 (putative E3 ubiquitin-protein ligase plr-1): implicated via orthology, IEA based on RNF43 (Hsa)
- cnp-2 (Calcineurin-interacting protein 2): marker via orthology, IEA based on MUC1 (Hsa); IEA based on MUC1 (Hsa), Muc1 (Rno)
- clec-86 (C-type lectin domain-containing protein): marker via orthology, IEA based on REG1A (Hsa)
- zmp-3 (Matrix metalloproteinase-C): marker via orthology, IEA based on Mmp9 (Rno)
- F56A4.4 (GST N-terminal domain-containing protein): implicated via orthology, IEA based on GSTP1 (Hsa)
- nhr-189 (Nuclear Hormone Receptor family): marker via orthology, IEA based on Nr1h4 (Rno)
- K03B8.6 (uncharacterized protein): marker via orthology, IEA based on MMP9 (Hsa), Mmp9 (Rno)

Further genes annotated to more specific terms (15):
- pbrm-1 (Bromo domain-containing protein;HMG box domain-containing protein)
- let-60 (Ras protein let-60)
- rac-2 (Ras-related protein rac-2)
- idh-2 (Isocitrate dehydrogenase)
- lrp-2 (EGF-like domain-containing protein)
- hsp-90 (Heat shock protein 90)
- B0205.4 (L-Fucosyltransferase)
- xpo-1 (Exportin-1 C-terminal domain-containing protein;Importin N-terminal domain-containing protein)
- set-16 (PHD-type domain-containing protein)
- sma-4 (Dwarfin sma-4;MH2 domain-containing protein)
- idh-1 (Isocitrate dehydrogenase)
- daf-18 (Phosphatidylinositol 3,4,5-trisphosphate 3-phosphatase and dual-specificity protein phosphatase daf-18)
- elt-1 (GATA-type domain-containing protein;Transcription factor elt-1)
- let-526 (ARID domain-containing protein)
- bec-1 (Beclin homolog)
